Curated Gene Ontology annotations of one organism
Evidence codes: EXP inferred from experiment

caffeine synthase activity (molecular function, GO:0102741)
- TBS (3,7-dimethylxanthine N-methyltransferase CkTbS): enables, EXP PMID:32193380
- CS (3,7-dimethylxanthine N-methyltransferase TCS1): enables, EXP PMID:32193380

Organism: Camellia sinensis var. assamica
